# DNA topoisomerase binding (GO:0044547)

Organism: Mus musculus
Source: miEAA, GO Annotations indirect mature

microRNAs (41):
- mmu-miR-1195
- mmu-miR-129-1-3p
- mmu-miR-129-2-3p
- mmu-miR-129-5p
- mmu-miR-15a-5p
- mmu-miR-15b-5p
- mmu-miR-16-5p
- mmu-miR-1907
- mmu-miR-190a-5p
- mmu-miR-195a-5p
- mmu-miR-24-3p
- mmu-miR-28a-5p
- mmu-miR-290a-5p
- mmu-miR-291a-3p
- mmu-miR-292a-5p
- mmu-miR-294-3p
- mmu-miR-295-3p
- mmu-miR-302a-3p
- mmu-miR-302b-3p
- mmu-miR-302d-3p
- mmu-miR-3058-5p
- mmu-miR-3060-3p
- mmu-miR-3073a-5p
- mmu-miR-3082-5p
- mmu-miR-3087-3p
- mmu-miR-3089-5p
- mmu-miR-3102-3p
- mmu-miR-322-5p
- mmu-miR-343
- mmu-miR-3470b
- mmu-miR-362-5p
- mmu-miR-497a-5p
- mmu-miR-503-5p
- mmu-miR-505-3p
- mmu-miR-5120
- mmu-miR-665-3p
- mmu-miR-668-3p
- mmu-miR-706
- mmu-miR-709
- mmu-miR-759
- mmu-miR-804
